microRNA set: SEMA4B
Species: Homo sapiens
Database: miEAA, miRTarBase mature

microRNAs (21):
hsa-miR-940 hsa-miR-20a-5p hsa-miR-345-3p hsa-miR-519d-3p hsa-miR-335-5p hsa-miR-670-5p hsa-miR-605-3p hsa-miR-4732-3p hsa-miR-6515-3p hsa-miR-20b-5p hsa-miR-93-5p hsa-let-7e-5p hsa-miR-125a-5p hsa-miR-106b-5p hsa-miR-1236-3p hsa-miR-4319 hsa-miR-6808-5p hsa-miR-125b-5p hsa-miR-17-5p hsa-miR-6893-5p hsa-miR-3714
